Compound: ICX5609269
Species: Homo sapiens
Database: Probes & Drugs

Targets (4):
- F2 (coagulation factor II, thrombin): biochemical pActivity 8.48
- PLG (plasminogen): biochemical pActivity 4.92
- F10 (coagulation factor X): biochemical pActivity 4.66
- PRSS2 (serine protease 2): biochemical pActivity 6.72
